Organism: Homo sapiens
Source: miEAA, NPInter mature

microRNAs (4):
hsa-miR-29a-5p, hsa-miR-29b-2-5p, hsa-miR-362-5p, hsa-miR-500b-5p

microRNA set: NONHSAG025371
